# Hypoplasia of the tibia with polydactyly

Organism: Homo sapiens
Source: Enrichr library Rare Diseases AutoRIF Gene Lists
Set type: genes associated with a disease
Resource: https://amp.pharm.mssm.edu/geneshot/

Genes (17):
- PITX1 (paired like homeodomain 1)
- MSX1 (msh homeobox 1)
- C6 (complement C6)
- PKHD1 (PKHD1 ciliary IPT domain containing fibrocystin/polyductin)
- LSS (lanosterol synthase)
- HOXD11 (homeobox D11)
- ALX4 (ALX homeobox 4)
- CAST (calpastatin)
- PAX3 (paired box 3)
- ALX3 (ALX homeobox 3)
- PKD2 (polycystin 2, transient receptor potential cation channel)
- RAN (RAN, member RAS oncogene family)
- SHH (sonic hedgehog signaling molecule)
- NF1 (neurofibromin 1)
- PKD1 (polycystin 1, transient receptor potential channel interacting)
- HOXD12 (homeobox D12)
- MSX2 (msh homeobox 2)
